Organism: Rattus norvegicus
Source: Rat Genome Database disease ontology annotations
Evidence codes: ISO sequence orthology

Genes annotated directly (1):
- Tgfbi (transforming growth factor, beta induced): ISO from CTD; ISO from OMIM; ISO from ClinVar PMID:11024425

Disease: granular corneal dystrophy 1
A granular corneal dystrophy that is characterized by recurrent erosions and gray crumb-like opacification located in the cornea, proteinaceous rock candy-like deposits in the anterior stroma and subepithelium, and progressive vision loss later in life as deposits move into the central vision, and has material basis in autosomal dominant inheritance of heterozygous mutation of transforming growth factor beta-induced gene located in chromosome 5q31.1, which encodes keratoepithelin. Abnormalities lead to increased protein deposition and disruption of the corneal surface.
Identifier: DOID:0080530
Synonyms: CDGG1; corneal dystrophy granular type; Corneal dystrophy punctate or nodular; GCD1; Granular Corneal Dystrophy, Type I; Groenouw type I corneal dystrophy
Parent terms: is a granular corneal dystrophy
